GO term: guanylate cyclase inhibitor activity
Species: Rattus norvegicus
Database: Gene Ontology annotations
Description: Binds to and stops, prevents or reduces the activity of guanylate cyclase.
Identifier: GO:0030251
Parent terms: is a cyclase inhibitor activity; is a guanylate cyclase regulator activity
Aspect: molecular function
Evidence codes: ISO sequence orthology

Genes annotated directly (1):
- Nherf4 (NHERF family PDZ scaffold protein 4): enables, ISO
